GO term: AMP dimethylallyltransferase activity
Species: Dictyostelium discoideum
Database: Gene Ontology annotations
Description: Catalysis of the reaction: AMP + dimethylallyl diphosphate = N(6)-(dimethylallyl)adenosine 5'-phosphate + diphosphate.
Identifier: GO:0009824
Synonyms: 2-isopentenyl-diphosphate:AMP 2-isopentenyltransferase activity; 2-isopentenyl-diphosphate:AMP delta2-isopentenyltransferase activity; adenylate dimethylallyltransferase (AMP-dependent) activity
Parent terms: is a transferase activity, transferring alkyl or aryl (other than methyl) groups
Aspect: molecular function
Evidence codes: IEA electronic annotation; IMP mutant phenotype

Genes annotated directly (1):
- iptA (hypothetical protein): enables, IMP PMID:18216168; IEA
